Organism: Mus musculus
Source: CellMarker 2.0
Tissue: Soft palate
Condition: normal

Marker genes (2):
- Hic1 (hypermethylated in cancer 1): experiment (PMID 33482080)
- Tbx15 (T-box 15): experiment (PMID 33482080)

Cell type: Perimysial cell, Soft palate
Papers: Runx2-Twist1 interaction coordinates cranial neural crest guidance of soft palate myogenesis. eLife 2021 (PMID 33482080)
